regulation of glial cell proliferation
Homo sapiens, Harmonizome dataset GO Biological Process Annotations 2023

Any process that modulates the frequency, rate or extent of glial cell proliferation. (Gene Ontology, GO_0060251)

Link: http://amigo.geneontology.org/amigo/term/GO_0060251
Set type: biological process
Association: gene-biological process associations from curated gene annotations
Measurement: association by literature curation

Genes (9):
- CHRM1 (cholinergic receptor muscarinic 1)
- HES1 (hes family bHLH transcription factor 1)
- IL1B (interleukin 1 beta)
- IL6 (interleukin 6)
- NOTCH1 (notch receptor 1)
- PRKCH (protein kinase C eta)
- PRKCI (protein kinase C iota)
- SOX11 (SRY-box transcription factor 11)
- TNF (tumor necrosis factor)
